Disease: extrahepatic bile duct carcinoma
Species: Danio rerio
Database: Alliance of Genome Resources disease annotations
Description: A cholangiocarcinoma that arises from the extrahepatic bile ducts.
Identifier: DOID:4682
Synonyms: carcinoma of extrahepatic bile duct; extrahepatic bile duct cancer
Parent terms: is a cholangiocarcinoma
Child terms with annotated genes: extrahepatic bile duct adenocarcinoma (6)
Evidence codes: IEA electronic annotation

Associated genes (2):
- xpo1a (exportin 1 (CRM1 homolog, yeast) a): marker via orthology, IEA based on XPO1 (Hsa)
- xpo1b (exportin 1 (CRM1 homolog, yeast) b): marker via orthology, IEA based on XPO1 (Hsa)

Further genes annotated to more specific terms (6):
- bap1 (BRCA1 associated deubiquitinase 1)
- pbrm1 (polybromo 1)
- pbrm1l (polybromo 1, like)
- rac1a (Rac family small GTPase 1a)
- rac1b (Rac family small GTPase 1b)
- slc7a5 (solute carrier family 7 member 5)
